# mmu-miR-152-3p

Organism: Mus musculus
Source: RegNetwork

Targets (639):
Pik3r3, Mtf1, Pea15a, Med12l, Acyp2, Mtcl1, Cdc14a, Rnf5, Cep112, Ulk3, Adamts5, Bfsp1, Snx7, Rab12, Stard13, Btbd10, Prickle2, Rassf8, Cs, Otud4, Cds1, Bmal1, Brpf1, Kdm6b, Ntrk2,
Phf20, Mnt, Xirp2, Synj1, Gpr183, Arhgef17, Fnbp4, Ptpn14, Paqr9, Rsf1, Cplx3, Kcnn2, Zfyve26, Atp2a2, Ucp3, Nr2c2ap, Zmym4, Fosb, Nrarp, Meox2, Skida1, Phf3, Esrrg, Samtor, C77370,
Pten, Itga9, Kbtbd2, Kcna1, Hs6st1, Pitpna, Sbno1, Ralbp1, Tfrc, Slc2a1, Nbea, Sgms1, Wnt16, Lin28a, Ear6, Abtb3, Elavl2, Rab34, Mgst3, Bag3, Sulf1, Ptprd, AI118078, Ltbp1, Bcl7a,
Cdk5r1, St18, Map3k9, Arhgap21, Acbd6, Mlxipl, Adam22, Uts2b, Sos2, Wwp1, Ep300, Gabrg2, Bmper, Nkiras1, Cox18, Pfdn5, Serpinb7, Limd2, Pdzd11, Tgfbr1, C130073F10Rik, Cyth3, Baz2b, Bean1, Nlk,
Hoxa1, Emx2, Canx, Chd1, Rps6ka5, Disp2, Slc34a2, Ppp1cb, Btbd3, Fos, Fggy, Skp1, Arfip1, Dyrk1b, Prkag2, Usp47, Ppp3ca, Elapor2, Nptn, Lcor, BC030336, Tardbp, Slc25a53, Tmem88, Hsp90b1,
Fez2, Gpcpd1, Phip, Cxcr3, Fchsd1, Dcp2, Abca1, Scrg1, Tead1, Dpp4, Syt1, Nfya, Tpm2, Nwd1, Arfgef1, Lrp8, Cadm1, Vcf1, Wasl, Kcnma1, Ppp6r1, Zcchc2, B4galt5, Tnrc6c, Nat8l,
Pex7, Zfp618, Megf11, Klhl18, Gadd45a, Eif3a, Cnot4, Abcf2, Oas1c, Ccdc71, Hmgb3, Has3, Phaf1, Runx1t1, Bex2, Plppr5, Dyrk1a, Dhrs13, Rcan3, Rsbn1l, Pgm2l1, Tmod1, Rnase2a, Rnf38, Nceh1,
Ndp, Ptgr3, Usf1, Mapk1, Mllt10, Vps33a, Wipf1, Ttc28, Atg16l2, Smad5, Tlnrd1, Cep350, Invs, Atp8a1, Ube4b, Fbn1, Nsd2, Stam, Wnt1, Ago1, Pdia3, Dock5, Elf5, Intu, Smarcd1,
Gdf6, Btbd2, Fbxo11, Ubap2l, Hsd17b12, Usp3, Rspry1, Abcb7, Rnf44, Robo1, Aqp4, Ptpn1, Marveld3, Scn8a, Psmd11, Sun2, Bltp3a, Dhx35, Prkaa1, St3gal6, Fam184a, Spty2d1, Neurl4, Tspoap1, Gbe1,
Flrt3, Inhbb, Gpm6a, Ms4a4b, Fbxo28, Lypd3, Sirt7, Tgoln1, Erlin1, Pbxip1, Elavl4, Taf4, Trak1, Pi4k2a, Gpatch8, Trim66, Papola, Naa15, Relch, Nppc, Dnmt1, Il6st, Ctnnd2, St8sia3, Btaf1,
AI987944, Ssr1, Adgrf5, Hoxa5, Zfpm2, Adcy2, Tigd2, Micall1, Slc17a1, Adamts15, Tmem63b, Rc3h2, Camk2a, Nfxl1, Spr, Doc2b, Dguok, Ahdc1, Cyp46a1, Myo1f, Mtmr10, Hnrnpm, Gpc4, Dtna, Bcl7b,
Cntn4, Zfhx3, Kdm2b, Cdk13, Hivep1, Macir, Lsamp, Ythdc2, Atxn1l, Cblb, Kcns2, Slc10a3, Rock1, Nsd1, Tnpo1, Syt4, Dicer1, Rmnd5a, Mlst8, Sos1, Wdr82, Cpd, Slc24a3, E2f3, Maf1,
Atg101, Snx2, Otx1, Rbfox2, Tbl1xr1, Nol4l, Nek9, Cdk8, Tmem9b, Pcnx3, Tnpo3, Dock6, Itpk1, Foxk2, Magea13, Speer4d, C1galt1, Stk38l, Zbtb18, Nova1, Agbl2, S1pr1, BC003266, Arpp19, Tnrc6b,
Nol4, Hectd2, Kcnj8, Pdk4, Mindy1, Arrdc3, Ppp1r9b, Kpnb1, Qki, Ankrd52, Sox30, Usp48, Hdac2, Shisa5, Usp32, Phc3, Mfsd2a, Syde1, Svbp, Moxd1, Txndc12, Cyb5r4, Eps15, Atxn1, Plekhh1,
Eml6, Met, Uba2, Npepl1, Mras, Dgcr8, Pde8b, Phactr2, Klf6, B930095G15Rik, Hepacam2, Ebag9, Sox11, Csnk1g1, BC003331, Dmxl1, Itgb6, Ypel3, Fubp1, Stradb, Dpp3, Mmd, Sox5, Zic3, Atp7a,
Lmtk2, Slc20a1, Akap1, Edn1, D5Ertd579e, Col4a1, Cnr1, Senp2, Ap4e1, Cabp5, Errfi1, Sik1, Trak2, Mllt6, Sh3tc2, Zbtb14, Glrx5, Snx27, Rictor, Klf4, Fbxl19, Slc7a11, Stxbp5, Col2a1, Nrip3,
Aff4, Mier1, Szrd1, Slc25a44, Adam10, Acsm5, Itga11, Maf, Bcl11a, Cdh20, Lrch1, Ugcg, Cdh7, Gm14340, Robo2, Ppp1r9a, Alyref, Zfp704, Rragc, Chuk, Lbr, Slf2, Gap43, Dcaf10, Rorb,
Veph1, Hs3st1, Ark2n, Atp11a, Asph, Esco1, Nat14, Cbfa2t2, Dut, Snph, Clock, Wnt10b, Copz1, Arhgef7, Mecp2, Nudt7, Efnb2, Stx7, Epn2, Cebpe, Osbpl11, Bahcc1, Tomm70a, B4galt2, Vamp5,
Pwwp3b, Rtca, Rnpepl1, Rtn3, Gnpnat1, Barhl2, Ywhab, Lgalsl, Mycn, Lrrc41, Mmp15, Chchd4, Dgke, Gmfb, Cnn1, Slc16a6, Pappa, Sms, Dnajc2, Csf1, Rlim, Bbc3, Ppp1r10, Picalm, Usp33,
Mitf, Sgcb, Pde4dip, Ago4, Mafb, Baz2a, Nptx1, Dennd4c, Chd9, Acsl4, Ager, Faf1, Ifngr1, Tmem54, Kdm2a, Tcp11l1, Jph3, Trps1, 2310061I04Rik, Arl6ip1, Mpp2, Hhex, Rab14, Etl4, Slc35f3,
Ccdc83, Tmsb4x, Stox2, Arhgef12, B230219D22Rik, B3galnt1, Bcl2l11, Myo9a, Nog, Dynll2, Txnip, Entrep3, Jarid2, Zbtb8a, Tnrc6a, Fbxo33, Gjd2, Adamts18, Ube2d3, Gprc5b, Ccna2, Hsd3b5, Cul5, Kansl1, Zbtb44,
Gskip, Cdk19, Ino80, Klc2, Patl1, Apbb1, Ccdc85a, Ncor1, 2510039O18Rik, Mdfic, BC048403, Tspan7, Lratd2, Ing2, Rfx7, Nfat5, Rbm24, Speer4a1, Psap, Med1, Kmt2a, Pramel17, Bach2, Leng8, Dedd,
Stx3, Serpine1, Fign, Tox3, E2f7, Itsn2, Mgat4a, Zmym2, Acvr1, Filip1l, Foxp1, Dmpk, Kdm7a, Zdhhc17, Fmr1, Crisp4, Eml2, Arhgap20, Nars1, Atg14, Msi2, Ube2w, Ormdl1, Itga5, Ank2,
Tmsb10, Sp100, Terf2, Dcp1a, Oxsr1, Rtn4, Mtmr12, Tgif2, Fam241a, Ddx6, Mlec, Eogt, Tcf4, Gfra2, Znrf1, Ndfip1, Ubr1, Agfg1, Tnfrsf1b, Egr2, Pnpla6, Cckbr, Ube2d1, Ptpn2, Cand1,
Csnk2a1, Mtf2, Zfp110, Apbb3, Lrp2, Glipr2, Jade2, Arl8b, Plaa, Mtss2, Prr5l, Fkbp9, Mob1b, Mex3c, Lrp4, Hlf, Ranbp9, Ncam1, Srsf11, Syncrip, Cdc25b, Cxxc4, Snn, Hecw2, Ttn,
Lce1m, Cluh, Rgma, Mtmr14, Ajuba, Rybp, Ankrd29, Trp53inp1, Sapcd1, Scaf11, Hbs1l, Anxa2, Dner, Nras
